cellular response to actinomycin D (GO:0072717)
Rattus norvegicus, miEAA, GO Annotations indirect mature

microRNAs (5):
rno-miR-181a-5p, rno-miR-30a-5p, rno-miR-30b-5p, rno-miR-30c-5p, rno-miR-34a-5p
